Organism: Rattus norvegicus
Source: Gene Ontology annotations
Aspect: biological process
Evidence codes: IEP expression pattern; IMP mutant phenotype

Genes annotated directly (11):
- Cat (catalase): involved in, IEP PMID:20465785
- Cyp2e1 (cytochrome P450, family 2, subfamily e, polypeptide 1): involved in, IEP PMID:9571988
- Dbh (dopamine beta-hydroxylase): involved in, IEP PMID:19356678
- Edn1 (endothelin 1): involved in, IEP PMID:16081523
- Fn1 (fibronectin 1): involved in, IEP PMID:9700094
- Il1a (interleukin 1 alpha): involved in, IEP PMID:17901407
- Il1b (interleukin 1 beta): involved in, IEP PMID:17901407
- Muc5ac (mucin 5AC, oligomeric mucus/gel-forming): involved in, IEP PMID:10496685
- Ngf (nerve growth factor): involved in, IEP PMID:21075861
- Scgb1a1 (secretoglobin family 1A member 1): involved in, IEP PMID:9028799
- Tacr1 (tachykinin receptor 1): involved in, IMP PMID:18390473

GO term: response to ozone
Any process that results in a change in state or activity of a cell or an organism (in terms of movement, secretion, enzyme production, gene expression, etc.) as a result of a ozone stimulus.
Identifier: GO:0010193
Parent terms: is a response to reactive oxygen species
